Organism: Saccharomyces cerevisiae S288C
Source: Gene Ontology annotations
Aspect: biological process
Evidence codes: IBA biological aspect of ancestor; IDA direct assay

Genes annotated directly (2):
- MND1 (Mnd1p): involved in, IDA PMID:15249670; IBA
- HOP2 (Hop2p): involved in, IDA PMID:15249670; IBA

Complexes and other annotated entities (1):
- HOP2-MND1 recombination assembly factor complex: involved in, IDA PMID:15249670

GO term: meiotic strand invasion involved in reciprocal meiotic recombination
The cell cycle process in which double strand breaks are formed and repaired through a double Holliday junction intermediate resulting in meiotic recombination. Meiotic recombination is the cell cycle process in which double strand breaks are formed and repaired through a double Holliday junction intermediate.
Identifier: GO:0010774
Parent terms: is a meiotic strand invasion; part of reciprocal meiotic recombination
